# HP_YELLOW_PAPULE

Organism: Homo sapiens
Source: MSigDB 2026.2.Hs, Human Phenotype Ontology

Yellow papule. A papule with yellow color. []

Members (5):
- ABCC6 (ATP binding cassette subfamily C member 6)
- CCDC91 (coiled-coil domain containing 91)
- GGCX (gamma-glutamyl carboxylase)
- XYLT1 (xylosyltransferase 1)
- XYLT2 (xylosyltransferase 2)

Exact source: HP:0025507
